Organism: Xenopus tropicalis
Source: Alliance of Genome Resources disease annotations
Evidence codes: IEA electronic annotation

Associated genes (1):
- dhrs3 (dehydrogenase/reductase (SDR family) member 3): implicated via orthology, IEA based on DHRS3 (Hsa)

Disease: craniosynostosis-scoliosis syndrome
A vitamin metabolic disorder characterized by coronal craniosynostosis and thoracolumbar scoliosis, in association with facial dysmorphisms including midface hypoplasia and hypertelorism, and congenital heart disease, mostly atrial septal defect that has material basis in homozygous mutation in the DHRS3 gene on chromosome 1p36, resulting in pathological excess of plasma retinoic acid.
Identifier: DOID:0070691
Synonyms: CRSS
Parent terms: is a vitamin metabolic disorder; is a autosomal recessive disease; is a scoliosis; is a craniosynostosis
